Organism: Homo sapiens
Source: CellMarker 2.0
Tissue: Bronchial vessel
Condition: normal

Marker genes (3):
- MARCO (macrophage receptor with collagenous structure): experiment (PMID 33208946)
- MRC1 (mannose receptor C-type 1): experiment (PMID 33208946)
- MSR1 (macrophage scavenger receptor 1): experiment (PMID 33208946)

Cell type: Macrophage, Bronchial vessel
Cell Ontology: CL:0000235
Papers: A molecular cell atlas of the human lung from single-cell RNA sequencing. Nature 2020 (PMID 33208946)
